Gene list: PLA2G5
Species: Homo sapiens
Database: Harmonizome dataset Pathway Commons Protein-Protein Interactions
Description: phospholipase A2, group V. This gene is a member of the secretory phospholipase A2 family. It is located in a tightly-linked cluster of secretory phospholipase A2 genes on chromosome 1. The encoded enzyme catalyzes the hydrolysis of membrane phospholipids to generate lysophospholipids and free fatty acids including arachidonic acid. It preferentially hydrolyzes linoleoyl-containing phosphatidylcholine substrates. Secretion of this enzyme is thought to induce inflammatory responses in neighboring cells. Alternatively spliced transcript variants have been found, but their full-length nature has not been determined. [provided by RefSeq, Jul 2008] (NCBI Entrez Gene Database, 5322)
Link: http://www.ncbi.nlm.nih.gov/gene/5322
Set type: interacting protein
Association: protein-protein associations from low-throughput or high-throughput protein-protein interaction data
Measurement: association by data aggregation

Genes (1):
- PLA2G4A (phospholipase A2 group IVA)
